Gene set: klhl15
Species: Homo sapiens
Database: Harmonizome dataset GeneRIF Biological Term Annotations
Description: kelch-like family member 15. This gene encodes a member of the kelch-like family of proteins that share a common domain structure consisting of an N-terminal broad-complex, tramtrack, bric-a-brac/poxvirus and zinc finger domain and C-terminal kelch repeat motifs. The encoded protein may be involved in protein ubiquitination and cytoskeletal organization. [provided by RefSeq, Apr 2009] (NCBI Entrez Gene Database, 80311)
Set type: biological term
Association: gene-biological term associations from literature-supported statements describing functions of genes
Measurement: association by literature curation

Genes (2):
KLHL15, PPP2R5B
